Organism: Drosophila melanogaster
Source: Gene Ontology annotations
Aspect: biological process
Evidence codes: IDA direct assay; IGI genetic interaction

Genes annotated directly (2):
- Mov10 (Mov10 RISC complex RNA helicase): involved in, IDA PMID:33693718
- Rox8 (Rox8): involved in, IGI with mir-8 PMID:33203680

GO term: positive regulation of miRNA-mediated gene silencing
A process that activates or increases the frequency, rate or extent of gene silencing by a microRNA (miRNA).
Identifier: GO:2000637
Synonyms: positive regulation of gene silencing by miRNA; positive regulation of microRNA-mediated gene silencing
Parent terms: is a regulation of miRNA-mediated gene silencing; is a positive regulation of post-transcriptional gene silencing by RNA
Regulates: positively regulates miRNA-mediated post-transcriptional gene silencing
